abnormal retina inner nuclear layer morphology
Mus musculus, Mouse Genome Informatics, Mammalian Phenotype annotations of single-gene genotypes

any structural anomaly of the retinal layer that contains the cell bodies of bipolar, horizontal, and amacrine cells

Identifier: MP:0003733
Synonyms: abnormal retinal INL morphology; abnormal retinal inner nuclear layer morphology
Parent terms: is a abnormal retina neuronal layer morphology
Child terms with annotated genes: disorganized retina inner nuclear layer (13); abnormal retina inner nuclear layer thickness (48); retina inner nuclear layer degeneration (1)

Genes whose perturbation gives this phenotype (85):
- 9930012K11Rik (RIKEN cDNA 9930012K11 gene): 9930012K11Rik<tm2b(EUCOMM)Hmgu>/9930012K11Rik<tm2b(EUCOMM)Hmgu>
- Ambra1 (autophagy/beclin 1 regulator 1): Ambra1<em1(IMPC)Bay>/Ambra1<+>
- Ap1ar (adaptor-related protein complex 1 associated regulatory protein): Ap1ar<tm2b(EUCOMM)Hmgu>/Ap1ar<tm2b(EUCOMM)Hmgu>
- Ap4e1 (adaptor-related protein complex AP-4, epsilon 1): Ap4e1<tm1b(KOMP)Wtsi>/Ap4e1<tm1b(KOMP)Wtsi>
- Apoe (apolipoprotein E): Apoe<tm1Unc>/Apoe<tm1Unc> PMID:11431458
- Barhl2 (BarH like homeobox 2): Barhl2<tm1Gan>/Barhl2<tm1Gan> PMID:19339595
- Bcl7b (B cell CLL/lymphoma 7B): Bcl7b<tm1b(EUCOMM)Wtsi>/Bcl7b<tm1b(EUCOMM)Wtsi>
- Bkgd (beta-keto-L-gulonate decarboxylase): 4931406C07Rik<tm1b(EUCOMM)Wtsi>/4931406C07Rik<tm1b(EUCOMM)Wtsi>
- Bmp4 (bone morphogenetic protein 4): Bmp4<tm1b(EUCOMM)Hmgu>/Bmp4<+>
- Brd4 (bromodomain containing 4): Brd4<tm1b(EUCOMM)Wtsi>/Brd4<+>
- Casp3 (caspase 3): Casp3<tm1Flv>/Casp3<tm1Flv> PMID:14985318
- Cdkn2a (cyclin dependent kinase inhibitor 2A): Cdkn2a<tm1Cjs>/Cdkn2a<tm1Cjs> PMID:11891301
- Clcc1 (chloride channel CLIC-like 1): Clcc1<tm1b(KOMP)Mbp>/Clcc1<+> PMID:30157172
- Cln3 (CLN3 lysosomal/endosomal transmembrane protein, battenin): Cln3<tm1Nbm>/Cln3<tm1Nbm> PMID:15326100
- Cnga1 (cyclic nucleotide gated channel alpha 1): Cnga1<m1Mhda>/Cnga1<m1Mhda> PMID:36115851
- Cp (ceruloplasmin): Cp<tm1Samd>/Cp<tm1Samd> PMID:12151537
- Crb1 (crumbs family member 1, photoreceptor morphogenesis associated): Crb1<tm1Wij>/Crb1<tm2Wij> PMID:17234588
- cri (cribriform degeneration): cri/cri PMID:5031475
- Csk (c-src tyrosine kinase): Csk<tm2b(EUCOMM)Hmgu>/Csk<+>
- Ctsh (cathepsin H): Ctsh<tm1b(KOMP)Wtsi>/Ctsh<tm1b(KOMP)Wtsi>
- Cyp4v3 (cytochrome P450, family 4, subfamily v, polypeptide 3): Cyp4v3<em1Xsu>/Cyp4v3<em1Xsu> PMID:35230417
- Dab1 (disabled 1): Dab1<scm>/Dab1<scm> PMID:11580894
- Dazap2 (DAZ associated protein 2): Dazap2<em1(IMPC)Bay>/Dazap2<em1(IMPC)Bay>
- Dbnl (drebrin-like): Dbnl<tm1b(KOMP)Wtsi>/Dbnl<tm1b(KOMP)Wtsi>
- Dcaf7 (DDB1 and CUL4 associated factor 7): Dcaf7<tm1b(EUCOMM)Wtsi>/Dcaf7<+>
- Ddi2 (DNA-damage inducible protein 2): mrs1/mrs1; mrs1/Y
- Drc8 (dynein regulatory complex subunit 8): Efcab2<tm1b(EUCOMM)Wtsi>/Efcab2<tm1b(EUCOMM)Wtsi>
- Dscam (DS cell adhesion molecule): Dscam<2J>/Dscam<2J> PMID:23300735
- Dscaml1 (DS cell adhesion molecule like 1): Dscaml1<Gt(CC0772)Wtsi>/Dscaml1<Gt(CC0772)Wtsi> PMID:19945391
- Dyrk1b (dual-specificity tyrosine phosphorylation regulated kinase 1b): Dyrk1b<tm1b(EUCOMM)Wtsi>/Dyrk1b<+>
- Efcab14 (EF-hand calcium binding domain 14): Efcab14<tm1b(KOMP)Wtsi>/Efcab14<tm1b(KOMP)Wtsi>
- Eif2b5 (eukaryotic translation initiation factor 2B, subunit 5 epsilon): Eif2b5<tm1.1Vdk>/Eif2b5<tm1.1Vdk> PMID:26974157
- Eif4h (eukaryotic translation initiation factor 4H): Eif4h<tm1b(EUCOMM)Wtsi>/Eif4h<+>
- Emg1 (EMG1 N1-specific pseudouridine methyltransferase): Emg1<tm1.1(KOMP)Wtsi>/Emg1<+>
- Epas1 (endothelial PAS domain protein 1): Epas1<tm1Yfk>/Epas1<tm1Yfk> PMID:12606578
- Fkrp (fukutin related protein): Fkrp<tvrm53>/Fkrp<tvrm53> PMID:28859131
- Fscb (fibrous sheath CABYR binding protein): Fscb<em1(IMPC)Bay>/Fscb<em1(IMPC)Bay>
- Ftsj1 (FtsJ RNA 2'-O-methyltransferase 1): Ftsj1<tm1b(EUCOMM)Wtsi>/Y; Ftsj1<tm1b(EUCOMM)Wtsi>/Ftsj1<tm1b(EUCOMM)Wtsi>
- Ginm1 (glycoprotein integral membrane 1): Ginm1<tm1b(EUCOMM)Wtsi>/Ginm1<tm1b(EUCOMM)Wtsi>
- Gt(ROSA)26Sor (gene trap ROSA 26, Philippe Soriano): Gt(ROSA)26Sor<tm1(SRF/VP16)Antu>/Gt(ROSA)26Sor<tm1(SRF/VP16)Antu> PMID:21552476
- Hibadh (3-hydroxyisobutyrate dehydrogenase): Hibadh<tm1b(EUCOMM)Wtsi>/Hibadh<tm1b(EUCOMM)Wtsi>
- hug (hugger): hug/hug PMID:9166582
- Iqsec3 (IQ motif and Sec7 domain 3): Iqsec3<tm3b(KOMP)Wtsi>/Iqsec3<tm3b(KOMP)Wtsi>
- Kdg4 (alpha-ketoglutarate dehydrogenase subunit 4): Mrps36<em1(IMPC)Bay>/Mrps36<+>
- Klf12 (Kruppel-like transcription factor 12): Klf12<tm1b(EUCOMM)Wtsi>/Klf12<+>
- Large1 (LARGE xylosyl- and glucuronyltransferase 1): Large1<vls>/Large1<vls> PMID:16111892
- Lep (leptin): Lep<tm1b(EUCOMM)Hmgu>/Lep<tm1b(EUCOMM)Hmgu>
- Mboat4 (membrane bound O-acyltransferase domain containing 4): Mboat4<tm2b(EUCOMM)Hmgu>/Mboat4<tm2b(EUCOMM)Hmgu>
- Mdh1b (malate dehydrogenase 1B, NAD (soluble)): Mdh1b<em1(IMPC)Bay>/Mdh1b<em1(IMPC)Bay>
- Mp (micropinna microphthalmia): Mp/Mp PMID:24348270
- Mpp2 (membrane protein, palmitoylated 2 (MAGUK p55 subfamily member 2)): Mpp2<tm1b(KOMP)Wtsi>/Mpp2<tm1b(KOMP)Wtsi>
- Ndp (Norrie disease (pseudoglioma) (human)): Ndp<tm1Wbrg>/Y PMID:8789439
- Neurod1 (neurogenic differentiation 1): Neurod1<tm1.1(Atoh7)Whk>/Neurod1<tm1.1(Atoh7)Whk> PMID:23293286
- Nmnat1 (nicotinamide nucleotide adenylyltransferase 1): Nmnat1<imh>/Nmnat1<imh> PMID:27207593
- Nr1d1 (nuclear receptor subfamily 1, group D, member 1): Nr1d1<tm1(KOMP)Vlcg>/Nr1d1<tm1(KOMP)Vlcg>
- Nr2e1 (nuclear receptor subfamily 2, group E, member 1): Nr2e1<tm1Rtyu>/Nr2e1<tm1Rtyu> PMID:10706625
- Nudt5 (nudix hydrolase 5): Nudt5<tm1b(EUCOMM)Hmgu>/Nudt5<tm1b(EUCOMM)Hmgu>
- Nup62 (nucleoporin 62): Nup62<tm1b(KOMP)Wtsi>/Nup62<+>
- Parp1 (poly (ADP-ribose) polymerase family, member 1): Parp1<tm1b(EUCOMM)Hmgu>/Parp1<tm1b(EUCOMM)Hmgu>
- Pde6c (phosphodiesterase 6C, cGMP specific, cone, alpha prime): Pde6c<cpfl1>/Pde6c<cpfl1> PMID:19887631
- Pigq (phosphatidylinositol glycan anchor biosynthesis, class Q): Pigq<tm2b(EUCOMM)Wtsi>/Pigq<+>
- Prkab1 (protein kinase, AMP-activated, beta 1 non-catalytic subunit): Prkab1<tm1b(KOMP)Wtsi>/Prkab1<tm1b(KOMP)Wtsi>
- Prr35 (proline rich 35): Prr35<tm1b(KOMP)Wtsi>/Prr35<tm1b(KOMP)Wtsi>
- Rd3 (retinal degeneration 3): Rd3<em1(IMPC)Bay>/Rd3<em1(IMPC)Bay>
- Reln (reelin): Reln<rl-2J>/Reln<rl-2J> PMID:11580894
- Rho (rhodopsin): Rho<R3>/Rho<+> PMID:19741247; Rho<R3>/Rho<R3> PMID:19741247
- Rimoc1 (RAB7A interacting MON1-CCZ1 complex subunit 1): Rimoc1<tm1b(EUCOMM)Wtsi>/Rimoc1<tm1b(EUCOMM)Wtsi>
- Rnf44 (ring finger protein 44): Rnf44<em1(IMPC)Bay>/Rnf44<em1(IMPC)Bay>
- Rpusd2 (RNA pseudouridylate synthase domain containing 2): Rpusd2<tm1b(KOMP)Wtsi>/Rpusd2<tm1b(KOMP)Wtsi>
- Rs1 (retinoschisis (X-linked, juvenile) 1 (human)): Rs1<tmgc1>/Rs1<tmgc1> PMID:16088326
- Saxo6 (stabilizer of axonemal microtubules 6): Mdm1<m1J>/Mdm1<m1J> PMID:18805803
- Slc1a3 (solute carrier family 1 (glial high affinity glutamate transporter), member 3): Slc1a3<tm1Kta>/Slc1a3<tm1Kta> PMID:17607354
- Sox30 (SRY (sex determining region Y)-box 30): Sox30<tm1b(KOMP)Wtsi>/Sox30<tm1b(KOMP)Wtsi>
- Thra (thyroid hormone receptor alpha): Thra<tm1b(EUCOMM)Wtsi>/Thra<+>
- Tmem106b (transmembrane protein 106B): Tmem106b<em1(IMPC)Bay>/Tmem106b<em1(IMPC)Bay>
- Trappc2b (trafficking protein particle complex 2B): Trappc2b<tm1b(EUCOMM)Hmgu>/Trappc2b<tm1b(EUCOMM)Hmgu>
- Trib2 (tribbles pseudokinase 2): Trib2<tm1b(KOMP)Wtsi>/Trib2<tm1b(KOMP)Wtsi>; Trib2<tm1b(KOMP)Wtsi>/Trib2<+>
- Tulp1 (TUB like protein 1): Tulp1<tm1Pjn>/Tulp1<tm1Pjn> PMID:10607826
- Ube3b (ubiquitin protein ligase E3B): Ube3b<em1(IMPC)Bay>/Ube3b<+>
- Vps37d (vacuolar protein sorting 37D): Vps37d<tm2b(EUCOMM)Wtsi>/Vps37d<+>
- Zbtb5 (zinc finger and BTB domain containing 5): Zbtb5<tm2b(EUCOMM)Hmgu>/Zbtb5<tm2b(EUCOMM)Hmgu>
- Zfp395 (zinc finger protein 395): Zfp395<tm1b(EUCOMM)Wtsi>/Zfp395<tm1b(EUCOMM)Wtsi>
- Zfp580 (zinc finger protein 580): Zfp580<tm1b(EUCOMM)Hmgu>/Zfp580<tm1b(EUCOMM)Hmgu>
- Zfp871 (zinc finger protein 871): Zfp871<tm1b(EUCOMM)Wtsi>/Zfp871<+>
- Zscan21 (zinc finger and SCAN domain containing 21): Zscan21<tm2b(EUCOMM)Wtsi>/Zscan21<tm2b(EUCOMM)Wtsi>

Further genes annotated to more specific terms (43):
Map1b, Lrit3, Rorb, Lhfpl2, Mcoln1, Stra6, Ppt1, Stk38, Prdm13, Nphp4, Sod2, Lgr4, Asic3, Ncam1, Pou4f2, Pomgnt1, Krd, Sirt1, Syne2, Clcn7, Nphp1, Bhlhe22, Fscn2, Rpl24, Hkdc1,
Pfdn5, Mab21l1, Sod1, Sirt6, Prph2, C3ar1, Prom1, Gnat1, Asrgl1, Trim2, Taco1, Sema4a, Tgfbi, Otx2, Atoh7, Lrp5, Vldlr, Lama1
